Disease: immunodeficiency 75
Species: Homo sapiens
Database: GenCC gene-disease validity submissions
Identifier: MONDO:0030858

Genes (1):
- TET2 (tet methylcytosine dioxygenase 2): strong (autosomal recessive, Labcorp Genetics (formerly Invitae)) PMID:32518946 PMID:36066697; strong (autosomal recessive, PanelApp Australia) PMID:30890702 PMID:31827242; supportive (autosomal recessive, Orphanet) PMID:32518946
